Slc25a34
Mus musculus, miEAA, miRTarBase mature

microRNAs (4):
mmu-miR-3110-5p, mmu-miR-509-5p, mmu-miR-5125, mmu-miR-883a-5p
